Set: TG(14:0/20:2n6/18:4(6Z,9Z,12Z,15Z))
Species: Homo sapiens
Database: Harmonizome dataset HMDB Metabolites of Enzymes
Link: http://www.hmdb.ca/metabolites/HMDB42595
Set type: metabolite
Association: protein-metabolite associations by manual literature curation
Measurement: association by literature curation

Genes (34):
- PNLIP (pancreatic lipase)
- LIPG (lipase G, endothelial type)
- LIPE (lipase E, hormone sensitive type)
- MOGAT3 (monoacylglycerol O-acyltransferase 3)
- APOA5 (apolipoprotein A5)
- CETP (cholesteryl ester transfer protein)
- PLB1 (phospholipase B1)
- LIPC (lipase C, hepatic type)
- P4HB (prolyl 4-hydroxylase subunit beta)
- APOC3 (apolipoprotein C3)
- APOA1 (apolipoprotein A1)
- PNPLA4 (patatin like domain 4, phospholipase and triacylglycerol lipase)
- MOGAT2 (monoacylglycerol O-acyltransferase 2)
- CPT1B (carnitine palmitoyltransferase 1B)
- LIPF (lipase F, gastric type)
- LIPA (lipase A, lysosomal acid type)
- SLC27A1 (solute carrier family 27 member 1)
- CES1 (carboxylesterase 1)
- CPT1A (carnitine palmitoyltransferase 1A)
- MGLL (monoglyceride lipase)
- APOB (apolipoprotein B)
- PNPLA3 (patatin like domain 3, 1-acylglycerol-3-phosphate O-acyltransferase)
- CPT2 (carnitine palmitoyltransferase 2)
- APOA4 (apolipoprotein A4)
- PNLIPRP2 (pancreatic lipase related protein 2 (gene/pseudogene))
- APOE (apolipoprotein E)
- LPL (lipoprotein lipase)
- MOGAT1 (monoacylglycerol O-acyltransferase 1)
- PNLIPRP1 (pancreatic lipase related protein 1)
- DGAT1 (diacylglycerol O-acyltransferase 1)
- CEL (carboxyl ester lipase)
- CD36 (CD36 molecule (CD36 blood group))
- DGAT2 (diacylglycerol O-acyltransferase 2)
- MTTP (microsomal triglyceride transfer protein)
